Set: Nerve - Tibial Male 70-79
Species: Homo sapiens
Database: Enrichr library GTEx Tissues V8 2023
Set type: genes expressed above or below average in a tissue or tissue sample
Resource: https://gtexportal.org/home/

Up-regulated or higher (100):
ABCA10 ABCA8 ADD3 AFAP1L2 AHR AKAP19 ANGPTL7 APOD ARHGAP15 ARHGAP19 ARHGAP39 ARHGEF10 ARHGEF37 BMP8B C12orf56 CDH19 CHL1 CLDN19 COL28A1 CTNNAL1 CYB5R2 CYP2U1 DCLK3 DHH DLEU7
EGFL8 EHBP1 ENTPD2 EPB41L2 FIGN FOXD1 FOXD2 FOXD3 FXYD1 GAB1 GAS2L3 GFRA3 GJC3 GLI1 GNRH1 GRIK3 HSPA12A IL1RAPL1 IL34 INF2 INSC ITGA6 ITGB4 ITGB8 KANK4
KCNMB4 LGI4 LMTK1 MIA MICALL2 MMP28 MPZ NCMAP NDST4 NEK1 NGFR NRBP2 PAPLN PLAG1 PLEKHA4 PMP22 PODNL1 PRELID3A PRICKLE1 PRIMA1 PRX PTCH1 PTPDC1 RDH10 RHBDF1
SAMHD1 SBSPON SCN7A SEMA3B SFRP5 SHC4 SHH SLC25A48 SLITRK5 SMCO3 SMIM5 SORCS1 SPTBN5 ST6GALNAC2 STARD13 SYT10 TET1 THSD7A TLDC2 TLE1 TMOD2 TMPRSS5 VWA1 WNT6 XKR4
